GO term: intermediate filament cytoskeleton organization
Species: Saccharomyces cerevisiae S288C
Database: Gene Ontology annotations
Description: A process that is carried out at the cellular level which results in the assembly, arrangement of constituent parts, or disassembly of cytoskeletal structures comprising intermediate filaments and their associated proteins.
Identifier: GO:0045104
Synonyms: intermediate filament cytoskeleton organisation
Parent terms: is a cytoskeleton organization; is a intermediate filament-based process
Aspect: biological process
Evidence codes: IDA direct assay

Genes annotated directly (1):
- FIN1 (Fin1p): involved in, IDA PMID:12551942
